Organism: Homo sapiens
Source: Harmonizome dataset HMDB Metabolites of Enzymes
Set type: metabolite
Association: protein-metabolite associations by manual literature curation
Measurement: association by literature curation

Genes (34):
- APOA1 (apolipoprotein A1)
- APOA4 (apolipoprotein A4)
- APOA5 (apolipoprotein A5)
- APOB (apolipoprotein B)
- APOC3 (apolipoprotein C3)
- APOE (apolipoprotein E)
- CD36 (CD36 molecule (CD36 blood group))
- CEL (carboxyl ester lipase)
- CES1 (carboxylesterase 1)
- CETP (cholesteryl ester transfer protein)
- CPT1A (carnitine palmitoyltransferase 1A)
- CPT1B (carnitine palmitoyltransferase 1B)
- CPT2 (carnitine palmitoyltransferase 2)
- DGAT1 (diacylglycerol O-acyltransferase 1)
- DGAT2 (diacylglycerol O-acyltransferase 2)
- LIPA (lipase A, lysosomal acid type)
- LIPC (lipase C, hepatic type)
- LIPE (lipase E, hormone sensitive type)
- LIPF (lipase F, gastric type)
- LIPG (lipase G, endothelial type)
- LPL (lipoprotein lipase)
- MGLL (monoglyceride lipase)
- MOGAT1 (monoacylglycerol O-acyltransferase 1)
- MOGAT2 (monoacylglycerol O-acyltransferase 2)
- MOGAT3 (monoacylglycerol O-acyltransferase 3)
- MTTP (microsomal triglyceride transfer protein)
- P4HB (prolyl 4-hydroxylase subunit beta)
- PLB1 (phospholipase B1)
- PNLIP (pancreatic lipase)
- PNLIPRP1 (pancreatic lipase related protein 1)
- PNLIPRP2 (pancreatic lipase related protein 2 (gene/pseudogene))
- PNPLA3 (patatin like domain 3, 1-acylglycerol-3-phosphate O-acyltransferase)
- PNPLA4 (patatin like domain 4, phospholipase and triacylglycerol lipase)
- SLC27A1 (solute carrier family 27 member 1)

Set: TG(18:3(9Z,12Z,15Z)/22:1(13Z)/20:5(5Z,8Z,11Z,14Z,17Z))
Link: http://www.hmdb.ca/metabolites/HMDB55242
